# scd154

Organism: Homo sapiens
Source: Harmonizome dataset GeneRIF Biological Term Annotations
Set type: biological term
Association: gene-biological term associations from literature-supported statements describing functions of genes
Measurement: association by literature curation

Genes (9):
- MMP2 (matrix metallopeptidase 2)
- MMP9 (matrix metallopeptidase 9)
- ITGA2B (integrin subunit alpha 2b)
- ITGB3 (integrin subunit beta 3)
- ITGA5 (integrin subunit alpha 5)
- C4BPA (complement component 4 binding protein alpha)
- CD40LG (CD40 ligand)
- CD40 (CD40 molecule)
- ITGB1 (integrin subunit beta 1)
